Organism: Homo sapiens
Source: GenCC gene-disease validity submissions

Genes (3):
- AKT3 (AKT serine/threonine kinase 3): supportive (autosomal dominant, Orphanet) PMID:22729224
- CCND2 (cyclin D2): supportive (autosomal dominant, Orphanet) PMID:24705253
- PIK3R2 (phosphoinositide-3-kinase regulatory subunit 2): supportive (autosomal dominant, Orphanet) PMID:22729224

Disease: megalencephaly-polymicrogyria-postaxial polydactyly-hydrocephalus syndrome
Identifier: MONDO:0019375
